Relations of Homo sapiens DPP10 in curated interaction databases, through Pathway Commons

DPP10 interacts with BAG3 (BioGRID) [PMID 23824909]; EZH2 (BioGRID) [PMID 36517590]; KCND2 (BioGRID) [PMID 15454437]; KCND3 (BioGRID) [PMID 22387313]; SMAD2 (IntAct) [PMID 20195357].
DPP10 is in a complex with KCND2 (CORUM) [PMID 15454437].